NST1 (AT2G46770) (part 3 of 4)
Arabidopsis thaliana, AGRIS AtRegNet

DAP-seq targets, PMID 27203113, continued:
AT4G08872, AT4G08876, AT4G08910, AT4G08945, AT4G09070, AT4G09090, AT4G09100, AT4G09120, AT4G09130, AT4G09150, AT4G09300, AT4G09360, AT4G09450, AT4G09455, AT4G09530, AT4G09540, AT4G09630, AT4G09644, AT4G09760, AT4G09860, AT4G09870, AT4G09930, AT4G09940, AT4G09950, AT4G09965,
AT4G09987, AT4G10010, AT4G10060, AT4G10070, AT4G10150, AT4G10200, AT4G10290, AT4G10300, AT4G10330, AT4G10390, AT4G10430, AT4G10470, AT4G10490, AT4G10500, AT4G10507, AT4G10510, AT4G10520, AT4G10530, AT4G10540, AT4G10596, AT4G10613, AT4G10620, AT4G10660, AT4G10740, AT4G10790,
AT4G10820, AT4G10910, AT4G10925, AT4G10955, AT4G11040, AT4G11300, AT4G11393, AT4G11400, AT4G11405, AT4G11410, AT4G11570, AT4G11580, AT4G11690, AT4G11700, AT4G11730, AT4G11800, AT4G11810, AT4G11910, AT4G11950, AT4G11990, AT4G12050, AT4G12065, AT4G12090, AT4G12160, AT4G12180,
AT4G12190, AT4G12270, AT4G12334, AT4G12370, AT4G12423, AT4G12432, AT4G12450, AT4G12520, AT4G12740, AT4G12760, AT4G12810, AT4G12890, AT4G12900, AT4G13040, AT4G13120, AT4G13180, AT4G13210, AT4G13230, AT4G13265, AT4G13360, AT4G13400, AT4G13490, AT4G13590, AT4G13600, AT4G13615,
AT4G13620, AT4G13820, AT4G13840, AT4G13860, AT4G14060, AT4G14090, AT4G14100, AT4G14149, AT4G14190, AT4G14225, AT4G14226, AT4G14240, AT4G14250, AT4G14251, AT4G14358, AT4G14368, AT4G14370, AT4G14390, AT4G14480, AT4G14500, AT4G14530, AT4G14548, AT4G14610, AT4G14650, AT4G14740,
AT4G14743, AT4G14780, AT4G14990, AT4G15040, AT4G15050, AT4G15060, AT4G15150, AT4G15165, AT4G15390, AT4G15430, AT4G15450, AT4G15610, AT4G15630, AT4G15700, AT4G15740, AT4G15790, AT4G15810, AT4G15820, AT4G15970, AT4G16030, AT4G16045, AT4G16050, AT4G16070, AT4G16155, AT4G16162,
AT4G16190, AT4G16200, AT4G16220, AT4G16230, AT4G16235, AT4G16240, AT4G16360, AT4G16380, AT4G16410, AT4G16490, AT4G16530, AT4G16610, AT4G16640, AT4G16670, AT4G16720, AT4G16745, AT4G16770, AT4G16790, AT4G16810, AT4G16855, AT4G16870, AT4G16935, AT4G17000, AT4G17080, AT4G17100,
AT4G17150, AT4G17210, AT4G17260, AT4G17270, AT4G17580, AT4G17660, AT4G17670, AT4G17713, AT4G17780, AT4G17800, AT4G17810, AT4G17840, AT4G17960, AT4G17990, AT4G18090, AT4G18110, AT4G18230, AT4G18250, AT4G18255, AT4G18282, AT4G18330, AT4G18340, AT4G18380, AT4G18450, AT4G18540,
AT4G18580, AT4G18630, AT4G18650, AT4G18900, AT4G18950, AT4G19006, AT4G19045, AT4G19050, AT4G19110, AT4G19112, AT4G19150, AT4G19160, AT4G19220, AT4G19360, AT4G19370, AT4G19380, AT4G19400, AT4G19410, AT4G19450, AT4G19460, AT4G19510, AT4G19520, AT4G19530, AT4G19550, AT4G19570,
AT4G19610, AT4G19633, AT4G19670, AT4G19720, AT4G19730, AT4G19740, AT4G19820, AT4G19910, AT4G19970, AT4G19980, AT4G20000, AT4G20040, AT4G20080, AT4G20095, AT4G20100, AT4G20160, AT4G20190, AT4G20200, AT4G20290, AT4G20325, AT4G20420, AT4G20430, AT4G20450, AT4G20730, AT4G20800,
AT4G20820, AT4G20860, AT4G21065, AT4G21250, AT4G21260, AT4G21300, AT4G21360, AT4G21366, AT4G21437, AT4G21445, AT4G21630, AT4G21640, AT4G21650, AT4G21700, AT4G21705, AT4G21780, AT4G21902, AT4G21910, AT4G21970, AT4G22030, AT4G22065, AT4G22066, AT4G22120, AT4G22240, AT4G22250,
AT4G22265, AT4G22320, AT4G22380, AT4G22400, AT4G22470, AT4G22490, AT4G22545, AT4G22560, AT4G22592, AT4G22640, AT4G22730, AT4G22754, AT4G22758, AT4G22770, AT4G22800, AT4G22820, AT4G22900, AT4G22940, AT4G23030, AT4G23340, AT4G23350, AT4G23364, AT4G23440, AT4G23493, AT4G23500,
AT4G23510, AT4G23540, AT4G23580, AT4G23720, AT4G23740, AT4G23900, AT4G23960, AT4G24015, AT4G24025, AT4G24030, AT4G24070, AT4G24130, AT4G24140, AT4G24160, AT4G24170, AT4G24290, AT4G24430, AT4G24480, AT4G24780, AT4G24790, AT4G24805, AT4G24840, AT4G24860, AT4G24880, AT4G24977,
AT4G25020, AT4G25030, AT4G25070, AT4G25235, AT4G25300, AT4G25310, AT4G25433, AT4G25510, AT4G25770, AT4G25800, AT4G25930, AT4G25940, AT4G26055, AT4G26130, AT4G26190, AT4G26310, AT4G26375, AT4G26380, AT4G26400, AT4G26460, AT4G26470, AT4G26540, AT4G26580, AT4G26770, AT4G26830,
AT4G26880, AT4G26980, AT4G26990, AT4G27052, AT4G27190, AT4G27290, AT4G27360, AT4G27480, AT4G27570, AT4G27597, AT4G27610, AT4G27640, AT4G27720, AT4G27870, AT4G27900, AT4G28080, AT4G28140, AT4G28160, AT4G28260, AT4G28290, AT4G28330, AT4G28370, AT4G28405, AT4G28430, AT4G28460,
AT4G28480, AT4G28570, AT4G28650, AT4G28780, AT4G28790, AT4G28811, AT4G28840, AT4G28890, AT4G29020, AT4G29030, AT4G29100, AT4G29103, AT4G29110, AT4G29120, AT4G29240, AT4G29450, AT4G29610, AT4G29630, AT4G29690, AT4G29700, AT4G29710, AT4G29770, AT4G29905, AT4G29950, AT4G30020,
AT4G30030, AT4G30050, AT4G30180, AT4G30230, AT4G30250, AT4G30260, AT4G30330, AT4G30350, AT4G30400, AT4G30410, AT4G30450, AT4G30600, AT4G30650, AT4G30662, AT4G30825, AT4G30872, AT4G30910, AT4G30993, AT4G31010, AT4G31020, AT4G31080, AT4G31115, AT4G31150, AT4G31180, AT4G31210,
AT4G31230, AT4G31260, AT4G31320, AT4G31440, AT4G31460, AT4G31470, AT4G31510, AT4G31615, AT4G31620, AT4G31630, AT4G31660, AT4G31680, AT4G31690, AT4G31810, AT4G31880, AT4G31960, AT4G32020, AT4G32080, AT4G32140, AT4G32230, AT4G32330, AT4G32340, AT4G32440, AT4G32510, AT4G32785,
AT4G32790, AT4G32800, AT4G32820, AT4G32860, AT4G32950, AT4G32970, AT4G33040, AT4G33060, AT4G33070, AT4G33150, AT4G33170, AT4G33230, AT4G33310, AT4G33390, AT4G33490, AT4G33550, AT4G33565, AT4G33590, AT4G33600, AT4G33800, AT4G33810, AT4G33830, AT4G33860, AT4G33890, AT4G33900,
AT4G33970, AT4G34170, AT4G34180, AT4G34215, AT4G34220, AT4G34320, AT4G34330, AT4G34360, AT4G34380, AT4G34450, AT4G34480, AT4G34550, AT4G34555, AT4G34588, AT4G34730, AT4G34780, AT4G34930, AT4G34950, AT4G35025, AT4G35030, AT4G35160, AT4G35240, AT4G35320, AT4G35360, AT4G35380,
AT4G35510, AT4G35655, AT4G35670, AT4G35680, AT4G35710, AT4G35820, AT4G35870, AT4G35985, AT4G36080, AT4G36120, AT4G36130, AT4G36170, AT4G36180, AT4G36210, AT4G36270, AT4G36370, AT4G36390, AT4G36420, AT4G36430, AT4G36460, AT4G36470, AT4G36500, AT4G36520, AT4G36560, AT4G36580,
AT4G36610, AT4G36700, AT4G36750, AT4G36790, AT4G36840, AT4G36860, AT4G36925, AT4G36945, AT4G36970, AT4G36988, AT4G37022, AT4G37080, AT4G37100, AT4G37170, AT4G37235, AT4G37250, AT4G37380, AT4G37420, AT4G37510, AT4G37553, AT4G37560, AT4G37660, AT4G37690, AT4G37705, AT4G37710,
AT4G37820, AT4G37850, AT4G37860, AT4G38020, AT4G38052, AT4G38080, AT4G38092, AT4G38100, AT4G38340, AT4G38350, AT4G38552, AT4G38650, AT4G38825, AT4G38860, AT4G38940, AT4G38950, AT4G39020, AT4G39050, AT4G39110, AT4G39140, AT4G39240, AT4G39290, AT4G39404, AT4G39420, AT4G39530,
AT4G39560, AT4G39610, AT4G39670, AT4G39700, AT4G39760, AT4G39780, AT4G39830, AT4G39840, AT4G39880, AT4G39952, AT4G39955, AT4G40000, AT4G40070, AT4G40080, AT59, AT5G01030, AT5G01070, AT5G01090, AT5G01110, AT5G01200, AT5G01215, AT5G01250, AT5G01290, AT5G01320, AT5G01365,
AT5G01380, AT5G01440, AT5G01460, AT5G01734, AT5G01800, AT5G01890, AT5G01970, AT5G02000, AT5G02090, AT5G02170, AT5G02180, AT5G02210, AT5G02385, AT5G02450, AT5G02460, AT5G02540, AT5G02640, AT5G02930, AT5G02940, AT5G02970, AT5G02980, AT5G03000, AT5G03130, AT5G03180, AT5G03250,
AT5G03330, AT5G03430, AT5G03435, AT5G03460, AT5G03510, AT5G03580, AT5G03620, AT5G03640, AT5G03668, AT5G03795, AT5G03810, AT5G03990, AT5G04000, AT5G04170, AT5G04267, AT5G04310, AT5G04386, AT5G04390, AT5G04460, AT5G04480, AT5G04600, AT5G04670, AT5G04680, AT5G04690, AT5G04700,
AT5G04730, AT5G04780, AT5G04810, AT5G04830, AT5G04970, AT5G04980, AT5G05020, AT5G05025, AT5G05050, AT5G05180, AT5G05220, AT5G05250, AT5G05280, AT5G05282, AT5G05310, AT5G05330, AT5G05350, AT5G05600, AT5G05670, AT5G05720, AT5G05790, AT5G05795, AT5G05820, AT5G05880, AT5G05890,
AT5G05910, AT5G05945, AT5G06010, AT5G06220, AT5G06270, AT5G06278, AT5G06330, AT5G06450, AT5G06470, AT5G06520, AT5G06570, AT5G06580, AT5G06790, AT5G06800, AT5G07030, AT5G07090, AT5G07140, AT5G07160, AT5G07215, AT5G07340, AT5G07600, AT5G07640, AT5G07740, AT5G07760, AT5G07800,
AT5G07810, AT5G07850, AT5G07910, AT5G07980, AT5G08010, AT5G08090, AT5G08110, AT5G08250, AT5G08270, AT5G08340, AT5G08360, AT5G08390, AT5G08560, AT5G08660, AT5G08695, AT5G08760, AT5G09280, AT5G09300, AT5G09430, AT5G09460, AT5G09461, AT5G09462, AT5G09463, AT5G09480, AT5G09560,
AT5G09770, AT5G09850, AT5G09960, AT5G10110, AT5G10130, AT5G10210, AT5G10310, AT5G10350, AT5G10504, AT5G10570, AT5G10580, AT5G10590, AT5G10620, AT5G10660, AT5G10695, AT5G10770, AT5G10946, AT5G10970, AT5G11000, AT5G11027, AT5G11070, AT5G11090, AT5G11140, AT5G11290, AT5G11325,
AT5G11410, AT5G11480, AT5G11640, AT5G11660, AT5G11720, AT5G11730, AT5G11820, AT5G11830, AT5G11840, AT5G11930, AT5G11960, AT5G11990, AT5G12050, AT5G12090, AT5G12100, AT5G12110, AT5G12260, AT5G12270, AT5G12300, AT5G12880, AT5G13070, AT5G13130, AT5G13181, AT5G13230, AT5G13250,
AT5G13260, AT5G13350, AT5G13380, AT5G13440, AT5G13610, AT5G13620, AT5G13810, AT5G13845, AT5G13880, AT5G13920, AT5G13940, AT5G13970, AT5G14011, AT5G14020, AT5G14035, AT5G14090, AT5G14210, AT5G14370, AT5G14440, AT5G14470, AT5G14510, AT5G14560, AT5G14602, AT5G14610, AT5G14690,
AT5G14700, AT5G14790, AT5G14890, AT5G14980, AT5G14990, AT5G14995, AT5G15000, AT5G15022, AT5G15050, AT5G15080, AT5G15110, AT5G15120, AT5G15140, AT5G15280, AT5G15546, AT5G15550, AT5G15570, AT5G15670, AT5G15690, AT5G15700, AT5G15750, AT5G15790, AT5G15880, AT5G15990, AT5G16060,
AT5G16090, AT5G16100, AT5G16120, AT5G16240, AT5G16250, AT5G16280, AT5G16300, AT5G16360, AT5G16410, AT5G16500, AT5G16590, AT5G16610, AT5G16720, AT5G16860, AT5G16880, AT5G16920, AT5G16960, AT5G17090, AT5G17120, AT5G17350, AT5G17360, AT5G17370, AT5G17380, AT5G17500, AT5G17570,
AT5G17590, AT5G17600, AT5G17650, AT5G17720, AT5G17730, AT5G17847, AT5G17900, AT5G17980, AT5G18030, AT5G18090, AT5G18140, AT5G18150, AT5G18160, AT5G18190, AT5G18220, AT5G18310, AT5G18330, AT5G18390, AT5G18420, AT5G18450, AT5G18550, AT5G18610, AT5G18755, AT5G18780, AT5G18850,
AT5G18910, AT5G18920, AT5G18940, AT5G18950, AT5G18970, AT5G19030, AT5G19050, AT5G19090, AT5G19095, AT5G19151, AT5G19165, AT5G19170, AT5G19172, AT5G19190, AT5G19440, AT5G19473, AT5G19540, AT5G19570, AT5G19580, AT5G19630, AT5G19640, AT5G19700, AT5G19850, AT5G19860, AT5G19880,
AT5G19890, AT5G19970, AT5G20080, AT5G20160, AT5G20170, AT5G20220, AT5G20260, AT5G20310, AT5G20370, AT5G20600, AT5G20700, AT5G20810, AT5G20885, AT5G21020, AT5G21030, AT5G21110, AT5G21280, AT5G21900, AT5G21940, AT5G21950, AT5G22080, AT5G22090, AT5G22120, AT5G22180, AT5G22310,
AT5G22340, AT5G22440, AT5G22460, AT5G22470, AT5G22530, AT5G22540, AT5G22555, AT5G22660, AT5G22730, AT5G22760, AT5G22791, AT5G22810, AT5G22850, AT5G22870, AT5G23100, AT5G23130, AT5G23170, AT5G23180, AT5G23235, AT5G23250, AT5G23280, AT5G23340, AT5G23360, AT5G23390, AT5G23413,
AT5G23510, AT5G23535, AT5G23550, AT5G23710, AT5G23920, AT5G23970, AT5G24010, AT5G24040, AT5G24050, AT5G24070, AT5G24080, AT5G24100, AT5G24180, AT5G24205, AT5G24210, AT5G24316, AT5G24350, AT5G24370, AT5G24390, AT5G24430, AT5G24510, AT5G24557, AT5G24650, AT5G24740, AT5G24775,
AT5G24790, AT5G24820, AT5G24830, AT5G24870, AT5G24879, AT5G24915, AT5G24940, AT5G25040, AT5G25050, AT5G25102, AT5G25170, AT5G25260, AT5G25280, AT5G25310, AT5G25320, AT5G25330, AT5G25360, AT5G25400, AT5G25420, AT5G25422, AT5G25430, AT5G25440, AT5G25470, AT5G25475, AT5G25500,
AT5G25530, AT5G25550, AT5G25560, AT5G25590, AT5G25754, AT5G25820, AT5G25840, AT5G25920, AT5G25930, AT5G26080, AT5G26090, AT5G26100, AT5G26114, AT5G26130, AT5G26150, AT5G26160, AT5G26190, AT5G26220, AT5G26250, AT5G26330, AT5G26350, AT5G26590, AT5G26600, AT5G26620, AT5G26640,
AT5G26670, AT5G26692, AT5G26717, AT5G26731, AT5G26740, AT5G26760, AT5G27020, AT5G27043, AT5G27140, AT5G27220, AT5G27230, AT5G27310, AT5G27500, AT5G27510, AT5G27560, AT5G27700, AT5G27850, AT5G27889, AT5G27900, AT5G27920, AT5G27930, AT5G27945, AT5G27950, AT5G28010, AT5G28050,
AT5G28052, AT5G28145, AT5G28170, AT5G28180, AT5G28190, AT5G28210, AT5G28237, AT5G28285, AT5G28295, AT5G28310, AT5G28463, AT5G28468, AT5G28500, AT5G28524, AT5G28525, AT5G28635, AT5G28637, AT5G28690, AT5G28773, AT5G28776, AT5G28865, AT5G28870, AT5G28880, AT5G28892, AT5G28900,
AT5G28927, AT5G28935, AT5G29015, AT5G29031, AT5G29060, AT5G29090, AT5G29560, AT5G29629, AT5G30060, AT5G30269, AT5G30380, AT5G30490, AT5G30852, AT5G30942, AT5G31122, AT5G31314, AT5G31702, AT5G32072, AT5G32112, AT5G32600, AT5G32619, AT5G32628, AT5G32630, AT5G32702, AT5G32825,
AT5G32850, AT5G32925, AT5G32975, AT5G33050, AT5G33175, AT5G33270, AT5G33285, AT5G33315, AT5G33370, AT5G33406, AT5G33415, AT5G33420, AT5G33421, AT5G33441, AT5G33806, AT5G34728, AT5G34770, AT5G34790, AT5G34832, AT5G34835, AT5G34839, AT5G34841, AT5G34846, AT5G34847, AT5G34848,
AT5G34854, AT5G34867, AT5G34870, AT5G34945, AT5G35073, AT5G35076, AT5G35110, AT5G35111, AT5G35160, AT5G35170, AT5G35180, AT5G35200, AT5G35250, AT5G35280, AT5G35353, AT5G35400, AT5G35420, AT5G35460, AT5G35510, AT5G35575, AT5G35640, AT5G35660, AT5G35730, AT5G35735, AT5G35736,
AT5G35740, AT5G35753, AT5G35756, AT5G35780, AT5G35800, AT5G35860, AT5G35880, AT5G35926, AT5G35932, AT5G35935, AT5G35950, AT5G35960, AT5G36080, AT5G36160, AT5G36200, AT5G36210, AT5G36223, AT5G36230, AT5G36240, AT5G36260, AT5G36270, AT5G36280, AT5G36296, AT5G36297, AT5G36900,
AT5G36905, AT5G37040, AT5G37140, AT5G37160, AT5G37170, AT5G37175, AT5G37200, AT5G37230, AT5G37250, AT5G37310, AT5G37320, AT5G37430, AT5G37442, AT5G37450, AT5G37476, AT5G37490, AT5G37540, AT5G37550, AT5G37610, AT5G37650, AT5G37732, AT5G37920, AT5G37930, AT5G38000, AT5G38005,
AT5G38020, AT5G38096, AT5G38100, AT5G38130, AT5G38210, AT5G38212, AT5G38240, AT5G38250, AT5G38270, AT5G38300, AT5G38310, AT5G38344, AT5G38383, AT5G38386, AT5G38390, AT5G38393, AT5G38396, AT5G38440, AT5G38490, AT5G38565, AT5G38600, AT5G38610, AT5G38620, AT5G38700, AT5G38705,
AT5G38710, AT5G38730, AT5G38810, AT5G38960, AT5G39000, AT5G39110, AT5G39200, AT5G39230, AT5G39380, AT5G39430, AT5G39450, AT5G39460, AT5G39470, AT5G39480, AT5G39532, AT5G39540, AT5G39581, AT5G39850, AT5G39861, AT5G39863, AT5G39890, AT5G39960, AT5G39990, AT5G40070, AT5G40140,
AT5G40155, AT5G40190, AT5G40290, AT5G40382, AT5G40410, AT5G40450, AT5G40470, AT5G40590, AT5G40605, AT5G40680, AT5G40720, AT5G40750, AT5G40790, AT5G40830, AT5G40880, AT5G41060, AT5G41110, AT5G41170, AT5G41250, AT5G41300, AT5G41310, AT5G41390, AT5G41420, AT5G41490, AT5G41510,
AT5G41550, AT5G41560, AT5G41580, AT5G41620, AT5G41710, AT5G41730, AT5G41750, AT5G41761, AT5G41765, AT5G41774, AT5G41780, AT5G41800, AT5G41840, AT5G42010, AT5G42050, AT5G42203, AT5G42210, AT5G42223, AT5G42420, AT5G42430, AT5G42490, AT5G42505, AT5G42570, AT5G42660, AT5G42680,
AT5G42760, AT5G42830, AT5G42850, AT5G42930, AT5G42960, AT5G43020, AT5G43120, AT5G43175, AT5G43190, AT5G43400, AT5G43403, AT5G43420, AT5G43455, AT5G43520, AT5G43535, AT5G43590, AT5G43620, AT5G43820, AT5G44005, AT5G44040, AT5G44050, AT5G44255, AT5G44260, AT5G44310, AT5G44345,
AT5G44360, AT5G44375, AT5G44380, AT5G44400, AT5G44416, AT5G44417, AT5G44418, AT5G44440, AT5G44500, AT5G44540, AT5G44550, AT5G44572, AT5G44680, AT5G44690, AT5G44760, AT5G44770, AT5G44820, AT5G44894, AT5G44940, AT5G44950, AT5G44960, AT5G44990, AT5G45020, AT5G45085, AT5G45095,
AT5G45120, AT5G45190, AT5G45200, AT5G45210, AT5G45230, AT5G45240, AT5G45275, AT5G45276, AT5G45280, AT5G45440, AT5G45630, AT5G45650, AT5G45670, AT5G45715, AT5G45740, AT5G45790, AT5G45840, AT5G45850, AT5G45990, AT5G46040, AT5G46105, AT5G46200, AT5G46270, AT5G46310, AT5G46380,
AT5G46420, AT5G46490, AT5G46500, AT5G46510, AT5G46520, AT5G46530, AT5G46560, AT5G46580, AT5G46600, AT5G46610, AT5G46640, AT5G46660, AT5G46710, AT5G46915, AT5G47000, AT5G47050, AT5G47070, AT5G47150, AT5G47190, AT5G47225, AT5G47250, AT5G47306, AT5G47420, AT5G47435, AT5G47440,
AT5G47455, AT5G47460, AT5G47530, AT5G47590, AT5G47620, AT5G47690, AT5G47818, AT5G47860, AT5G47950, AT5G48130, AT5G48175, AT5G48205, AT5G48310, AT5G48370, AT5G48385, AT5G48440, AT5G48470, AT5G48490, AT5G48500, AT5G48510, AT5G48560, AT5G48570, AT5G48610, AT5G48690, AT5G48710,
AT5G48730, AT5G48740, AT5G48750, AT5G48780, AT5G48830, AT5G48900, AT5G48940, AT5G49060, AT5G49120, AT5G49170, AT5G49280, AT5G49301, AT5G49320, AT5G49334, AT5G49350, AT5G49420, AT5G49448, AT5G49525, AT5G49610, AT5G49640, AT5G49665, AT5G49770, AT5G49780, AT5G49790, AT5G49870,
AT5G49900, AT5G50100, AT5G50120, AT5G50130, AT5G50150, AT5G50170, AT5G50175, AT5G50180, AT5G50190, AT5G50230, AT5G50290, AT5G50340, AT5G50450, AT5G50460, AT5G50500, AT5G50760, AT5G50860, AT5G50890, AT5G50915, AT5G51105, AT5G51110, AT5G51190, AT5G51260, AT5G51470, AT5G51540,
AT5G51770, AT5G51800, AT5G51840, AT5G51890, AT5G51920, AT5G51930, AT5G52050, AT5G52055, AT5G52270, AT5G52390, AT5G52410, AT5G52420, AT5G52450, AT5G52480, AT5G52490, AT5G52530, AT5G52680, AT5G52690, AT5G52700, AT5G52710, AT5G52780, AT5G52882, AT5G52901, AT5G52980, AT5G53010,
AT5G53020, AT5G53030, AT5G53050, AT5G53100, AT5G53260, AT5G53380, AT5G53410, AT5G53420, AT5G53451, AT5G53490, AT5G53500, AT5G53540, AT5G53570, AT5G53635, AT5G53650, AT5G53700, AT5G53710, AT5G53770, AT5G53775, AT5G53780, AT5G53790, AT5G53800, AT5G53815, AT5G53880, AT5G53895,
AT5G53900, AT5G53940, AT5G53960, AT5G54010, AT5G54040, AT5G54130, AT5G54145, AT5G54148, AT5G54165, AT5G54206, AT5G54210, AT5G54240, AT5G54300, AT5G54365, AT5G54370, AT5G54375, AT5G54400, AT5G54460, AT5G54530, AT5G54585, AT5G54630, AT5G54661, AT5G54760, AT5G54820, AT5G54850,
AT5G54860, AT5G54930, AT5G54950, AT5G54990, AT5G55010, AT5G55050, AT5G55056, AT5G55110, AT5G55150, AT5G55330, AT5G55350, AT5G55400, AT5G55410, AT5G55420, AT5G55440, AT5G55510, AT5G55520, AT5G55640, AT5G55650, AT5G55660, AT5G55770, AT5G55780, AT5G55790, AT5G55830, AT5G55870,
AT5G55950, AT5G55980, AT5G56040, AT5G56050, AT5G56120, AT5G56200, AT5G56260, AT5G56368, AT5G56390, AT5G56400, AT5G56452, AT5G56460, AT5G56530, AT5G56544, AT5G56560, AT5G56570, AT5G56850, AT5G56880, AT5G56890, AT5G56960, AT5G56975, AT5G56990, AT5G57070, AT5G57080, AT5G57100,
AT5G57170, AT5G57200, AT5G57270, AT5G57340, AT5G57345, AT5G57391, AT5G57400, AT5G57410, AT5G57460, AT5G57480, AT5G57510, AT5G57570, AT5G57580, AT5G57640, AT5G57670, AT5G57700, AT5G57720, AT5G57730, AT5G57760, AT5G57770, AT5G57820, AT5G57840, AT5G57960, AT5G58000, AT5G58110,
AT5G58120, AT5G58370, AT5G58390, AT5G58410, AT5G58412, AT5G58510, AT5G58540, AT5G58640, AT5G58660, AT5G58720, AT5G58750, AT5G58784, AT5G58810, AT5G58820, AT5G58830, AT5G58840, AT5G58880, AT5G58900, AT5G58980, AT5G59050, AT5G59070, AT5G59100, AT5G59110, AT5G59130, AT5G59170,
AT5G59190, AT5G59240, AT5G59260, AT5G59530, AT5G59540, AT5G59600, AT5G59662, AT5G59690, AT5G59770, AT5G59960, AT5G60010, AT5G60060, AT5G60070, AT5G60080, AT5G60090, AT5G60160, AT5G60170, AT5G60190, AT5G60240, AT5G60310, AT5G60320, AT5G60335, AT5G60350, AT5G60520, AT5G60530,
AT5G60610, AT5G60615, AT5G60650, AT5G60680, AT5G60700, AT5G60710, AT5G60720, AT5G60805, AT5G60820, AT5G60990, AT5G61050, AT5G61100, AT5G61120, AT5G61180, AT5G61280, AT5G61290, AT5G61340, AT5G61350, AT5G61360, AT5G61490, AT5G61510, AT5G61560, AT5G61570, AT5G61620, AT5G61710,
AT5G61720, AT5G61750, AT5G61890, AT5G61950, AT5G62065, AT5G62080, AT5G62150, AT5G62240, AT5G62280, AT5G62300, AT5G62340, AT5G62420, AT5G62576, AT5G62627, AT5G62720, AT5G62730, AT5G62750, AT5G62780, AT5G62820, AT5G62840, AT5G62865, AT5G62900, AT5G62970, AT5G63085, AT5G63087,
AT5G63130, AT5G63220, AT5G63290, AT5G63340, AT5G63410, AT5G63520, AT5G63630, AT5G63690, AT5G63710, AT5G63900, AT5G63930, AT5G63941, AT5G63960, AT5G64010, AT5G64030, AT5G64090, AT5G64110, AT5G64130, AT5G64220, AT5G64250, AT5G64341, AT5G64342, AT5G64343, AT5G64450, AT5G64490,
AT5G64640, AT5G64735, AT5G64790, AT5G64855, AT5G64880, AT5G65030, AT5G65120, AT5G65130, AT5G65166, AT5G65170, AT5G65180, AT5G65207, AT5G65220, AT5G65250, AT5G65290, AT5G65300, AT5G65305, AT5G65320, AT5G65400, AT5G65533, AT5G65676, AT5G65687, AT5G65840, AT5G65920, AT5G65990,
AT5G66050, AT5G66080, AT5G66180, AT5G66260, AT5G66340, AT5G66370, AT5G66390, AT5G66430, AT5G66440, AT5G66455, AT5G66540, AT5G66658, AT5G66670, AT5G66675, AT5G66740, AT5G66755, AT5G66790, AT5G66830, AT5G66950, AT5G66960, AT5G67040, AT5G67140, AT5G67200, AT5G67220, AT5G67340,
AT5G67390, AT5G67411, AT5G67455, AT5G67460, AT5G67540, AT5G67550, AT5G67640, AT5MAT, ATAN11, AtATG18a, ATATH8, ATAUX2-11, ATBET12, ATBETAFRUCT4, ATBFRUCT1, ATBRXL2, ATCHR12, ATCHX1, ATCHX13, ATCSLA09, ATCSLA15, ATDUF1, ATFP8, ATG18B, ATG18D,
ATG18G, ATG6, ATG8E, ATG8H, ATHB13, ATI1, ATI2, ATIM, AtIPCS1, AtIPCS3, ATK3, ATK4, ATKRS-1, ATL1F, ATL3, ATL43, ATL5, ATL63, ATM, ATMAP65-6, AtMYB103, ATMYC1, ATPC1, ATPMEPCRC, ATPMEPCRD,
ATPP2-B3, ATPUP20, ATPXG2, ATRER1A, ATRX, ATS, ATSAC1B, ATSMC2, ATSRL1, ATSTE24, ATSYTF, ATTPPA, ATUBC2-1, ATX1, ATXR6, AUF2, AUR3, AUX1, AVA-P1, AVA-P4, AXS2, B120, BAC2, BAG1, BAG2,
BAK1, BAM1, BAM3, BAM5, BAM6, BAN, BAP2, BARS1, BAS, BAS1, BAT1, BBD1, BBX10, BBX12, BBX15, BBX16, BBX19, BBX21, BBX26, BBX28, BBX9, BCA3, BCAT-1, BCAT-2, BCCP2,
BCDH BETA1, BCS1, BEE1, BEE2, BEE3, BEH1, BEL1, BEL10, BG3, BG5, BGAL1, BGAL10, BGAL11, BGAL12, BGAL14, BGAL15, BGAL16, BGAL17, BGAL4, BGAL5, BGAL7, BGAL8, BGAL9, BGL2, BGLU1
